InterPro Predicted Protein Domain Annotations
Organism: Homo sapiens
Source: Harmonizome
Protein domains predicted for gene products based on sequence similarity to known domain signatures

NKAP, NKAPL (Protein of unknown function DUF926)
GNRHR (Gonadotropin-releasing hormone receptor)
TRAPPC8 (TRAPP III complex, Trs85)
GHRL (Preproghrelin peptide)
NDUFV1 (Soluble ligand binding domain)
CLPTM1L (Cleft lip and palate transmembrane protein 1-like protein)
AK3, LOC100507855 (Adenylate kinase 3/4, mitochondrial)
GMPR, GMPR2, IMPDH1, IMPDH2 (IMP dehydrogenase / GMP reductase, conserved site)
PSIP1, TCOF1 (Treacle-like, Treacher Collins Syndrome)
CGB3, CGB1, FSHB, GPHB5, LHB, TSHB (Gonadotropin, beta subunit)
DNTTIP1 (Terminal deoxynucleotidyltransferase-interacting factor 1)
WNT10A, WNT10B (Wnt-10 protein)
DYNLRB1, DYNLRB2, LAMTOR2 (Dynein light chain-related)
ABCC11 (ATP-binding cassette subfamily C member 11)
DMAC2 (ATP synthase subunit s-like protein)
SLC26A10P (Solute carrier family 26 member 10)
IL36B (Interleukin-36 beta)
MED27 (Mediator complex, subunit Med27)
NRF1 (Nuclear respiratory factor-1, activation binding domain)
ULK1, ULK2 (Serine/threonine-protein kinase, C-terminal)
MAB21L1, MAB21L2, MAB21L3, MB21D2 (Protein male abnormal 21-related)
TFRC (Transferrin receptor protein 1)
CD47 (CD47 immunoglobulin-like)
SKA2 (Spindle and kinetochore-associated protein 2)
GINS1 (GINS complex, subunit Psf1)
KIF15 (Kinesin-like, KLP2)
STING1 (Stimulator of interferon genes protein)
COMP, THBS3, THBS4 (Thrombospondin/cartilage oligomeric matrix protein, coiled-coil domain)
ATXN7, ATXN7L1, ATXN7L2, ATXN7L3 (SCA7 domain)
HPF1 (Protein of unknown function DUF2228, C2H2, APLF-like)
